# TG(24:1(15Z)/20:4(8Z,11Z,14Z,17Z)/22:2(13Z,16Z))

Organism: Homo sapiens
Source: Harmonizome dataset HMDB Metabolites of Enzymes
Set type: metabolite
Association: protein-metabolite associations by manual literature curation
Measurement: association by literature curation

Genes (34):
PNLIPRP1 CETP PNLIPRP2 LIPA CD36 LPL MGLL MTTP CPT1A CPT2 CPT1B MOGAT3 CEL APOE PLB1 PNLIP P4HB APOA5 PNPLA3 SLC27A1 DGAT2 LIPG APOC3 PNPLA4 LIPF
LIPC APOB MOGAT2 MOGAT1 APOA1 CES1 APOA4 DGAT1 LIPE

Link: http://www.hmdb.ca/metabolites/HMDB52323
